inositol metabolic process (GO:0006020)
Drosophila melanogaster, FlyEnrichr library GO Biological Process 2018

Set type: genes annotated to a Gene Ontology biological process

Genes (9):
CG17026, CG17027, CG17028, CG17029, CG9389, CG9391, Inos, Ipk1, l(1)G0196
